Femur fracture
Homo sapiens, Human Phenotype Ontology gene annotations

A break or crush injury of the thigh bone (femur).

Identifier: HP:0031846
Synonyms: Femoral fracture
Parent terms: is a Abnormal femur morphology; is a Long-bone fracture

Genes with this phenotype in their diseases (6):
- BICD2 (BICD cargo adaptor 2): spinal muscular atrophy, lower extremity-predominant, 2b, prenatal onset, autosomal dominant (OMIM:618291, 1/2)
- LEMD2 (LEM domain nuclear envelope protein 2): Marbach-Rustad progeroid syndrome (OMIM:619322, 1/2)
- RBSN (rabenosyn, RAB effector): congenital myelofibrosis with anemia, neutropenia, developmental delay, and ocular abnormalities (OMIM:620939, 1/3)
- TCIRG1 (T cell immune regulator 1, ATPase H+ transporting V0 subunit a3): autosomal recessive osteopetrosis 1 (OMIM:259700, 1/1)
- TNFRSF11A (TNF receptor superfamily member 11a): autosomal recessive osteopetrosis 7 (OMIM:612301, 1/8)
- XYLT2 (xylosyltransferase 2): spondylo-ocular syndrome (OMIM:605822, 1/2)
